Organism: Mus musculus
Source: CellMarker 2.0
Tissue: Cortex
Condition: normal

Marker genes (3):
- Hes1 (hes family bHLH transcription factor 1): experiment (PMID 35132236)
- Pax6 (paired box 6): experiment (PMID 35132236)
- Sox2 (SRY (sex determining region Y)-box 2): experiment (PMID 35132236)

Cell type: Neural stem cell, Cortex
Cell Ontology: CL:0000047
Papers: Multimodal profiling of the transcriptional regulatory landscape of the developing mouse cortex identifies Neurog2 as a key epigenome remodeler. Nature neuroscience 2022 (PMID 35132236)
